GO term: phosphatidylethanolamine acyl-chain remodeling
Species: Rattus norvegicus
Database: Gene Ontology annotations
Description: Remodeling the acyl chains of phosphatidylethanolamine, through sequential deacylation and re-acylation reactions, to generate phosphatidylethanolamine containing different types of fatty acid acyl chains.
Identifier: GO:0036152
Synonyms: phosphatidylethanolamine acyl-chain remodelling
Parent terms: is a phosphatidylcholine metabolic process
Aspect: biological process
Evidence codes: IBA biological aspect of ancestor; IEA electronic annotation; ISO sequence orthology; ISS sequence or structural similarity

Genes annotated directly (8):
- Lpcat3 (lysophosphatidylcholine acyltransferase 3): involved in, ISS; IBA; IEA; ISO
- Lpcat4 (lysophosphatidylcholine acyltransferase 4): involved in, ISO
- Lpgat1 (lysophosphatidylglycerol acyltransferase 1): involved in, ISO
- Mboat1 (membrane bound glycerophospholipid O-acyltransferase 1): involved in, IEA; ISO
- Mboat2 (membrane bound glycerophospholipid O-acyltransferase 2): involved in, ISS; IBA; IEA; ISO
- Pla2g2f (phospholipase A2, group IIF): involved in, IEA; ISO
- Pla2g4b (phospholipase A2 group IVB): involved in, ISO
- Pla2g4c (phospholipase A2 group IVC): involved in, IEA; ISO
